Organism: Homo sapiens
Source: Probes & Drugs

Targets (7):
- KMT2A (lysine methyltransferase 2A): biochemical pActivity 4.4
- MEN1 (menin 1): biochemical pActivity 4.4
- NPC1 (NPC intracellular cholesterol transporter 1): biochemical pActivity 6.4
- PHKA2 (phosphorylase kinase regulatory subunit alpha 2): biochemical pActivity 5.2
- RAB9A (RAB9A, member RAS oncogene family): biochemical pActivity 6.45
- RORC (RAR related orphan receptor C): biochemical pActivity 5.75
- SMN1 (survival of motor neuron 1, telomeric): biochemical pActivity 5.8

Compound: WAY-314927
